Organism: Saccharomyces cerevisiae S288C
Source: Alliance of Genome Resources disease annotations
Evidence codes: IEA electronic annotation

Associated genes (1):
- MAM3 (Mam3p): implicated via orthology, IEA based on CNNM2 (Hsa)

Disease: renal hypomagnesemia 6
A hypomagnesemia characterized by autosomal dominant inheritance of severely lowered serum magnesium levels without other electrolyte disturbances or abnormalities in urinary magnesium excretion that has material basis in heterozygous mutation in the CNNM2 gene on chromosome 10q24.
Identifier: DOID:0060884
Synonyms: HOMG6
Parent terms: is a primary hypomagnesemia; is a renal tubular transport disease
